Transcription factor: TRIP13 (thyroid hormone receptor interactor 13)
Species: Homo sapiens
Database: TFLink, small- and large-scale evidence

Targets (80):
- SERPINE2 (serpin family E member 2)
- ZNF35 (zinc finger protein 35)
- SLC67A2 (solute carrier family 67 member 2)
- ZNF285 (zinc finger protein 285)
- PIGG (phosphatidylinositol glycan anchor biosynthesis class G (EMM blood group))
- DCAF4L2 (DDB1 and CUL4 associated factor 4 like 2)
- JRK (Jrk helix-turn-helix protein)
- HDDC2 (HD domain containing 2)
- GALNT8 (polypeptide N-acetylgalactosaminyltransferase 8)
- TRIM24 (tripartite motif containing 24)
- ZNF555 (zinc finger protein 555)
- ZNF671 (zinc finger protein 671)
- ZNF304 (zinc finger protein 304)
- LZTFL1 (leucine zipper transcription factor like 1)
- COX16 (cytochrome c oxidase assembly factor COX16)
- TPRKB (TP53RK binding protein)
- ZNF530 (zinc finger protein 530)
- ALKBH3 (alkB homolog 3, alpha-ketoglutarate dependent dioxygenase)
- TTC23 (tetratricopeptide repeat domain 23)
- IFTAP (intraflagellar transport associated protein)
- MAGEB2 (MAGE family member B2)
- ZNF551 (zinc finger protein 551)
- ZNF695 (zinc finger protein 695)
- SLC35F2 (solute carrier family 35 member F2)
- ZNF528 (zinc finger protein 528)
- FAM218A (family with sequence similarity 218 member A)
- LAS1L (LAS1 like ribosome biogenesis factor)
- FRMD1 (FERM domain containing 1)
- ZNF738 (zinc finger protein 738)
- OCA2 (OCA2 melanosomal transmembrane protein)
- RAB39A (RAB39A, member RAS oncogene family)
- ZNF875 (zinc finger protein 875)
- ZNF728 (zinc finger protein 728)
- CDKL3 (cyclin dependent kinase like 3)
- ALG10B (ALG10 alpha-1,2-glucosyltransferase B)
- MSANTD4 (Myb/SANT DNA binding domain containing 4 with coiled-coils)
- RIMBP3 (RIMS binding protein 3)
- ZNF274 (zinc finger protein 274)
- ZNF493 (zinc finger protein 493)
- ZNF561 (zinc finger protein 561)
- GPATCH2 (G-patch domain containing 2)
- SERPINB5 (serpin family B member 5)
- ZNF578 (zinc finger protein 578)
- NXT2 (nuclear transport factor 2 like export factor 2)
- ZNF586 (zinc finger protein 586)
- ZNF626 (zinc finger protein 626)
- PNPLA4 (patatin like domain 4, phospholipase and triacylglycerol lipase)
- VANGL1 (VANGL planar cell polarity protein 1)
- PXMP4 (peroxisomal membrane protein 4)
- PIK3C3 (phosphatidylinositol 3-kinase catalytic subunit type 3)
- YJU2 (YJU2 splicing factor homolog)
- LRRC4C (leucine rich repeat containing 4C)
- GFI1B (growth factor independent 1B transcriptional repressor)
- LRIF1 (ligand dependent nuclear receptor interacting factor 1)
- NPPB (natriuretic peptide B)
- PSCA (prostate stem cell antigen)
- AURKC (aurora kinase C)
- DCUN1D5 (defective in cullin neddylation 1 domain containing 5)
- ZNF805 (zinc finger protein 805)
- RIMBP2 (RIMS binding protein 2)
- FMO4 (flavin containing dimethylaniline monoxygenase 4)
- ARL14EP (ARF like GTPase 14 effector protein)
- ZNF721 (zinc finger protein 721)
- ZNF227 (zinc finger protein 227)
- IMPACT (impact RWD domain protein)
- COL20A1 (collagen type XX alpha 1 chain)
- ZNF268 (zinc finger protein 268)
- ZNF226 (zinc finger protein 226)
- SPATA17 (spermatogenesis associated 17)
- ZNF138 (zinc finger protein 138)
- PAIP2B (poly(A) binding protein interacting protein 2B)
- EIF3F (eukaryotic translation initiation factor 3 subunit F)
- KCNA6 (potassium voltage-gated channel subfamily A member 6)
- RPF1 (ribosome production factor 1 homolog)
- OTOA (otoancorin)
- DCTN3 (dynactin subunit 3)
- LMTK3 (lemur tail kinase 3)
- SNRPB2 (small nuclear ribonucleoprotein polypeptide B2)
- LRRC28 (leucine rich repeat containing 28)
- ZNF502 (zinc finger protein 502)
